Organism: Homo sapiens
Source: Harmonizome dataset Pathway Commons Protein-Protein Interactions
Set type: interacting protein
Association: protein-protein associations from low-throughput or high-throughput protein-protein interaction data
Measurement: association by data aggregation

Genes (1754):
PSMA2, PDHA1, NUP155, CNOT12, H2AC19, EXOSC8, RPS17, YTHDF1, EEF1A1, PDF, HMGA1, EME1, VARS1, OTUB1, FABP5, SLC25A22, TRA2B, NUSAP1, EPB41, IQGAP2, ATP1A3, HAT1, AIFM1, RPS27, SERPINA1,
ELP1, ECT2, ACTB, RPS21, M6PR, CNOT1, SNRPB2, SRPRB, EXOC4, CNOT10, FIP1L1, ESR2, NRG1, DDX42, METTL13, SFI1, H2BC13, PELO, AURKA, YTHDF3, LARS1, IMPA1, ZRANB2, RFX1, PRPF31,
POLR1C, RAF1, LRWD1, GNAL, BRCA1, DDX19A, COPS6, NDUFS2, PTBP1, GCN1, SRSF5, COBLL1, GRK2, RPS24, ATIC, TUBGCP3, DECR1, GAPDH, RPL11, YME1L1, CHI3L1, ATRX, IQGAP3, SURF4, BARD1,
DNM2, AUH, SPTAN1, SCYL1, PATL1, RBM14, PMS2, MRPS27, MMS19, XRN1, SLIT2, XRCC4, GNAI3, PTP4A3, TSLIG3B, PLEC, HIGD1A, PPP6C, SLC25A12, TOX4, GTPBP2, NOP56, ASPH, ATP1A1, APTX,
APEH, DIS3, ENO1, LMO7, POLR2C, CPNE7, RPL37, DNAJC13, EIF4G1, KIFC1, PPP2R1B, POLRMT, RPL21, HNRNPDL, A1CF, BABAM1, CDKN2AIP, GAK, SND1, APOBEC3C, RNH1, VCP, PRPF19, DKC1, DAZAP1,
MYO6, RBSN, SLFN5, SRP19, LSM6, PSMD5, MSH5, CHD3, MCL1, PARVB, UBR2, KANSL1, TARS1, PPP2R3A, COPS3, YEATS4, ARHGEF7, SLC7A5, VASP, FGFBP1, SERPINH1, MDN1, ARHGEF2, NUDC, MCM6,
KCNAB1, IGF2BP2, MRPS31, PAICS, H1-3, MRPS35, HAUS7, HEXIM1, AKAP8L, EHHADH, PCF11, PCBP1, POLR1D, RPS6KB2, RAE1, CUL4A, HKDC1, CAND1, PDLIM7, SYCP2, XPO1, SCAMP3, IPO13, PSTPIP2, SLC16A3,
LIMS1, CWF19L2, PABPC4, GVINP1, GTPBP1, PRPF8, DCAF1, ST13, ATP2B2, MYH9, DDX18, PYCR1, ARFGEF2, UBR5, NOP16, SH3BP1, MCM5, PCNT, FKBP8, NUP107, OLA1, ACTL6A, POLR3D, SNW1, MTHFD1,
DDX41, WAPL, ATP2A3, ACTR2, OGDHL, LIN28B, SLC25A13, PAK1, MYO5C, UBA52, HELLS, SMARCC2, RPL19, NOB1, KLC1, DEPDC7, EXOC1, NDUFA8, RPL10A, YWHAE, RPA2, TNXB, ELAVL1, ACTN4, COPB2,
RBM10, PCNA, PSMA7, CCT4, NCOR2, HTATSF1, PPIL4, TSN, PRMT1, RPL31, ARGLU1, RBM45, ZC3H4, CARD10, EIF4G2, RPUSD3, GRB7, CASP14, KPNA2, INTS1, ALDH1L2, CAPRIN1, H4C6, HMGB1, XRN2,
PSMC2, DDX6, POLD2, SSBP1, AHCY, CDC37, GPATCH4, PDCD6IP, HNRNPL, NFATC2IP, ARID3B, XPA, ALYREF, CAP1, DNAJB6, ATG7, ATP5PB, PSMD14, MAP4, TOP2A, DSC1, RIOK1, YARS2, NOL7, CNP,
TUBG1, ATP2B4, IGKC, DPM3, CARD9, DPM1, CPT1A, MCC, GTF3C1, H1-4, KIF21A, DPF2, MTREX, BCR, RPS4X, VPS4A, PPIA, NCKAP1L, SSUH2, DDB2, ABCF3, SNRNP40, HACL2, TOP2B, MARS1,
PBXIP1, SUN2, STAG1, SF3B5, MORF4L1, PGAM5, DHCR7, VPS35, RPL18, EXO1, NUP133, KIF2C, TUBA3E, ELMO2, THRAP3, CNOT11, AHNAK, SSB, MRPS2, TRIM21, PTCD3, SKP1, SHMT2, SMN2, RBBP4,
RING1, EIF3M, LSM14B, FYTTD1, SUPT16H, STRAP, KLF16, DLD, SDAD1, KTI12, ILK, PSMC1, MARK2, TIMM44, TRMT2A, TWF1, SATB1, CDK9, ATP2B1, NXF1, RFX5, SNRPA, RPS6, CDK3, POLR2I,
SLX1B, RBM15, FKBP4, MYO15B, HK1, YBX1, VRK1, NFIC, IPO7, TSG101, EIF3G, DRG1, SART1, ETF1, CNOT3, PMM1, DNAJA1, CHD7, SFXN3, TUBB1, HASPIN, ERCC3, POLG, EDC4, DDX55,
SLC25A10, CCDC88C, H3-3A, DCTN2, ZNF787, RPL13, YWHAB, RPSA, UHRF1, ARID3A, TAOK1, PRPF6, RPLP0, NUP153, HSPD1, PUM1, BABAM2, FMR1, ATP5F1B, BZW2, STT3A, EIF2B4, ZFP91, SMARCB1, PARP2,
CSE1L, RCOR1, IKBKG, LRRC1, TAF9, DDX39A, H1-1, DARS1, TCERG1, TLN2, NCAPG, CHEK1, POLK, TRRAP, UBC, PYGB, SERPINB8, RPL22, TOR1AIP1, UBE2S, EXOSC9, PPP2R1A, DDX56, NSF, KIF4A,
HARS1, SAFB2, VBP1, PES1, FDFT1, MAX, PWP1, API5, AKAP8, RFC4, EEFSEC, MRPS28, GTF3C3, EIF4A3, NAA38, PPP1CA, VPS33A, ELF2, KRT14, DIAPH3, CWF19L1, H3-4, ZMPSTE24, MED1, CCDC9,
HSPA6, CTSG, TFPI, PUM2, CCN1, PATZ1, IMPDH2, EXOSC10, CPSF7, PRCC, RPS20, NELFB, MICU2, DHX8, ERCC1, BANF1, NOTCH3, ANAPC7, RPL32, AHCYL2, RXRB, DUS3L, SIRT7, SRSF2, GEMIN5,
SRP72, CCT8, NDUFS1, RPP38, KIF11, SSRP1, ACTR1B, IGHM, TRMT1L, NOC2L, RPL12, EBNA1BP2, PRPF4, MYBBP1A, ALMS1, NASP, ANAPC2, PSMB1, MRPS9, PRKAG1, TADA3, CCDC59, NEK9, UCHL5, ERLIN1,
WIZ, DHX15, G3BP1, BCLAF1, NUP205, H1-5, ZC3H15, DRAP1, ZBED4, MED12, ILKAP, COPG1, SRRM2, DARS2, DNM3, LYZ, SMPD4, PKN2, CLP1, NAT1, PSMB4, SCCPDH, MTHFD2, PLS3, HSP90AA1,
RBMS1, CHERP, PPM1D, SF3B1, KIF2A, PPP1CB, PSMA4, PRP4K, PTBP2, LMNA, TMEM33, RPS10, RPS6KA3, KRT4, HSP90AB1, POLR1A, ILF2, RPL27, KIFBP, COQ8A, RNASE3, CHD4, NELFCD, FEN1, EIF5B,
KAT2A, DIS3L2, GTPBP10, PNO1, TOP3A, TAF5L, DDX5, SGPL1, POLR3C, IARS1, MRPS11, MTA3, TTK, ORC2, SEPTIN9, YY1, U2AF2, PPP2CB, RBM22, PPA2, GFPT2, SLC25A5, ETV6, SRP14, BUD31,
HBS1L, BUB1B, DDX28, BAG6, HNRNPH3, ZC3H11A, DDX20, PRMT5, FHOD1, HSPA8, ARID1A, SRSF10, CPSF6, PTPN14, CENPV, UMPS, NPLOC4, RNASEH1, LRRC59, MYO1F, IDH1, SMC3, BCL7C, BZW1, SNX2,
KRT1, ATM, COX6C, GUF1, TUBB4A, RPL27A, FUBP3, SF3A2, SMARCA2, HSP90AA4P, SF3B2, ALKBH2, RANGAP1, SLC25A1, ATP6V1A, SRRT, NOA1, NCLN, EIF4A2, MYO1C, RASAL3, TSLIG3A, RPS19, NMT1, EIF4B,
MSH3, NOP14, DOCK2, SEC23B, PSMD2, KCTD12, KPNA4, RPL23A, PSMC5, HEATR3, ATP4A, LRPPRC, DDX1, RBM19, YBX3, PUF60, SNRPB, GTF2B, RUVBL1, GMPS, RRP12, HSP90AB4P, ZNF148, EMD, PDHB,
LSM12, ESR1, RRM1, ATP1A4, LAMA5, UBE2Q1, NCAPD3, RPS26, IKBKB, SENP3, FASTKD2, AIMP1, HSPA7, HNRNPA0, RNF130, DDX54, RANBP2, PSMD13, CALD1, RFC5, VPS36, CTNNA1, GPD2, MYO1B, IGHA1,
NFAT5, PPT1, AP1G2, PRPF40A, POLR3B, IFI16, SOX15, SMC4, CSTF2, TRUB1, MRM1, RNMT, SEC31B, NUP37, AURKB, TERF2IP, INTS8, DNAJA2, ALKBH5, SMARCAL1, POLR3E, ACADS, RPL14, SLC27A4, PMS1,
AIRE, MRPS22, OPLAH, SRSF6, SF3B4, CPSF4, HMGB3, USP39, POLE, KARS1, RPS4Y2, PSMD1, SHOC2, MRPS34, NDC80, ARCN1, H2AC6, NUP50, DOCK8, ADD1, PARVA, DHX33, CDC16, CCNT1, EIF3C,
RPS15A, PBRM1, ASS1, TRIM29, H2BC3, PSIP1, RBM7, BUD23, TCF7L2, RPL8, NOMO2, DDX47, TUBAL3, STXBP2, GNAI2, LSM14A, SRRM1, BRD2, ABCF1, KMT2D, SHROOM3, AP2M1, ALDH8A1, CLGN, RSL1D1,
PCLO, LSM7, RPL36A, ANLN, TMEM214, UBE2N, NAP1L1, EXOSC2, TFRC, OXSR1, CRYBG1, ASPRV1, GSPT1, PFKM, LIG3, PARP4, SLX4, CDC5L, SPATS2L, SAMHD1, AFG3L2, ENOX2, APBB1IP, TUBGCP4, ACTN1,
DHX16, NFKB2, ACTG1, RPS6KA1, TGM3, UPF1, ATAD1, CYFIP1, CHCHD1, CMAS, RBM3, ZNRD2, CTPS2, OGDH, ACTN2, CAMK2D, AQR, RNGTT, XRCC1, TIA1, PIK3R4, VIM, FOXK1, DR1, TRIM23,
RPS11, RFC2, ABCB7, RPN2, GNAO1, ERAL1, LIMD1, DYNC1H1, SMAP1, MAGED1, C1QBP, SREK1, RPS5, PSMC4, HNRNPK, GSDME, TPR, XAB2, TSLIG2, CDC20, LARP4, IGKV1-5, GOLGB1, SUPT5H, DTL,
BRIX1, TFAM, RNF17, RPS16, THYN1, PHF3, NOMO1, DNAJC9, EPS8L2, CDSN, KNL1, E2F3, YWHAQ, FARSA, NUP160, HNRNPH1, IMMT, TUBB8, RBM26, GNA13, HERC2, SSR4, CCT3, SLC25A4, HEXIM2,
PRRC2C, CSTF3, EIF3D, RNPEP, UNC45A, GTF3C5, PEG3, MICU1, ZC3HAV1, WDR5, SMARCD1, XRCC5, RNF32-DT, SF3A3, KPNA1, MKLN1, ERCC6L, SP1, CCAR1, NUDT16, XPOT, SMC1A, AARD, FXR1, POLR3F,
ATF2, CTCF, SHC1, MELK, EPPK1, RPS3A, FBXW7, AARS1, TPI1, RHOT2, RPL17, CLASP1, SCYL2, IDH3B, YTHDC2, PLS1, ABCD1, RPP30, H1-10, SF3B3, TIMM13, ZNF326, NTPCR, KDM1A, MARCKS,
ATP2B3, E2F1, UBE2O, SERBP1, S100A10, SLC2A1, CYRIA, DDX23, ASF1A, CAMSAP3, CRCP, ZWILCH, WRAP73, PKM, WASHC5, VDAC2, INTS6, MRPS14, EIF3L, MAP2K4, USP7, HADHA, OSBPL6, MATR3, DYNC1LI2,
CTNNB1, CGGBP1, HIP1R, NCAPD2, KRT9, AFG2A, EIF3B, PAXIP1, ALDH1B1, HDAC6, DYNC1LI1, GRSF1, PNMA2, HSPH1, SNRPE, DPYSL3, RPL24, MRPS18B, ACTA1, ANAPC1, UBA1, PAK4, AASS, PNN, PSMD11,
MYO1D, RPA4, TRAP1, ALDH2, SEPTIN7, WASF1, ATP2A2, HIC2, NR2F6, MAPKAP1, ARL1, ENAH, TUBB, PSMD4, HDAC2, CYRIB, RPS8, PPFIA1, RPS9, BTAF1, AIMP2, UBE2D2, RPP14, EXOSC6, RPL26,
RTCB, TAF12, NOP9, L3MBTL3, HACD3, SLC25A24, SFXN1, GNA12, UBN1, MCM3, POLR2A, EXOC2, SUPV3L1, POLD1, QARS, DDX17, RPA3, POLDIP3, SART3, MYO1E, PNKP, POLR2E, CAPZA1, ATR, GRK3,
LLGL2, PRKCD, WDR18, NAT10, GPS2, IKBIP, LBR, ATP5F1D, TMOD3, RBM25, ARHGEF1, UBL4A, HSPA9, AHCYL1, LMAN2, LONP1, MUTYH, CNBP, MLH1, GARS1, YLPM1, RECQL, PRKDC, GTF2E2, TNFAIP2,
RTRAF, SNRPD3, MCM4, COLGALT1, RPS6KA4, ABCE1, SUMO2, EWSR1, NSUN2, RPS27L, EP400, CALML3, SPEN, FBL, CARS1, RPL38, GTF3C2, SRP54, RBM39, EXOC5, SRP68, IGF2BP1, ESYT1, PRKACA, ETFA,
ROCK2, USP24, DDX19B, POLE4, CELF2, EIF4A1, LPCAT1, SUB1, ARFIP1, RARS2, GDF15, CLTC, TRMT112, DPYSL2, EHD4, NSRP1, TMPO, CUL2, NDUFS3, RAD18, TARDBP, PLOD1, MPG, EIF4ENIF1, CHEK2,
PHB1, PFKL, MSH6, WASF2, EXOSC7, TIMM50, RBM12, HNRNPC, KCNAB2, NR2F2, DDOST, EEF1E1, GFAP, EXOC3, EML4, USP48, CHD1L, TANC2, ABCF2, RBM17, RARS1, KHSRP, DPY30, IRAK1, SNRPA1,
MAZ, HNRNPF, LSM2, PRKCI, PLK1, MRPS12, MOGS, FANCI, PFKP, ALAD, RBM28, MACF1, ZNF300, CSTF1, SLC3A2, PSMC6, TECR, PEG10, SNRPD1, SERPINB4, ARF5, MYH11, HSPA5, PDIA6, HDAC1,
GULP1, ATP5F1A, ATXN10, PGM3, NFU1, TOP1, UBA5, ERI1, CTNND1, BUB3, PLRG1, GCDH, ERGIC3, EPRS1, DOCK5, THOC1, PLIN3, KHDRBS1, CHD6, TRIM25, PRR4, GALK1, ATP1A2, TUBA4A, ASF1B,
FUBP1, PUS7, AP3B1, IPO4, CORO7, RPL4, POLG2, ATAD3C, CDK2, S100A8, CTTN, AZU1, RPA1, SMARCE1, ARHGAP4, MYL6, FUS, P4HA1, POLE3, ADD3, NCOR1, PPP1R10, UBE3C, PTGES2, GTF3C4,
ERH, FOXC1, HP1BP3, IGLC1, TAF1, RAD51, NUF2, CDC42, SOX9, SNRPD2, MLKL, DYNC1I2, SCD, CREBBP, LRRC8C, THAP1, REV1, TUBA1A, EIF4H, DIMT1, BYSL, PABPC3, SET, POLR2B, COPB1,
ATP5F1C, DNAJA3, SMARCC1, KPNA3, POLB, RAD21, GFPT1, PRKACB, XRCC6, CDH1, CAPN2, G3BP2, HSPA1B, EHMT1, SDHA, CCT6A, DDB1, RAD9A, OTULINL, SMARCAD1, GTPBP4, RPS23, RPS2, CDC27, NR2C2,
LENG9, MAP2K3, HNRNPA3, KIF27, DLST, KEAP1, MAP2K7, LDLRAP1, EIF3E, ESYT2, PRKCZ, CKAP4, RPS6KA2, TUBGCP2, NPM1, MRE11, SUPT3H, RPS29, SCRIB, TCP1, DCAF10, GNAS, BRD8, TRIM28, PSMD6,
MYC, ARF6, DIDO1, MAP7, RPS14, PRRC2A, POGZ, RPL23, POLR2H, PABPC1, POLR3A, RPS12, MAGEE2, EEF1G, SYNE1, TTC27, LUC7L2, GOLGA1, MGMT, RPS25, RPL6, HIRA, NCAPH, SMU1, SRSF7,
PLOD3, TRIP13, DMAP1, SQSTM1, CHTF18, AFG2B, KIF5B, ERCC4, MRPL16, MCM7, H2BC17, EXOSC4, IPO5, DEK, TK1, SMARCA5, SFPQ, TIAL1, USP10, TRPS1, NEDD8, USO1, MARK3, RBMX, DTYMK,
EIF3H, THOC2, MTA2, HNRNPAB, UBR4, EPB41L5, MYO9B, MPHOSPH10, CDC23, CSDE1, LDHB, NUP98, EIF3I, WRN, NOLC1, LDHAL6A, EIF3F, USP15, STAMBP, RPL5, DDX46, H1-2, ATAD3A, RBBP5, PPP1CC,
RPS13, HMGB2, RBM27, POP5, CEPT1, HSD17B4, IDH3A, SRSF1, MBD3, SLC25A3, SLC25A11, EPB41L3, PTBP3, LARP4B, LSM1, PSMD12, ZNF638, C19orf53, BCAS2, DDX52, SMC2, TBL1XR1, PKP3, CCT5, PABPN1,
ADK, EPB41L2, PPP2R2A, XPO5, RIF1, TUBB4B, RPS7, NDUFA5, SUCLG1, DNM1L, GEMIN4, MVP, EIF3A, EIF3K, HP, TRMT61A, DOHH, CYFIP2, RPL36, CDK12, HMGA2, PSMA1, SMARCA1, NIBAN2, HNRNPU,
SRSF11, STAB1, RBM42, MYL1, COL17A1, SETX, CCDC86, CAT, GATAD2B, FERMT1, CDKN1A, LUC7L, SPTBN1, IPO9, FAF1, TUFM, NCSTN, RAD1, LMNB1, TTN, PSMD7, PSMB3, TNPO2, NUP188, FN1,
NIPBL, RPL35, VPS51, ZNF121, EXOSC5, TRMT6, ALDH18A1, PCBP2, CMSS1, MAP2K2, HNRNPA2B1, INTS3, U2SURP, NONO, INTS5, AP2B1, NBN, FASN, GPAM, GAR1, TP53, TRIP12, PTRH1, MPP2, ADGRF5,
GANAB, GATAD2A, TDP1, IPO8, NUP93, RPN1, RBBP7, BUB1, MPO, TERF2, CPSF2, ZNF281, SMCHD1, PGAP1, HNRNPUL1, CKAP5, CAMK2G, STAG2, LPCAT2, RAMAC, SLC1A5, HNRNPUL2, FANCA, HSPB1, ATP6V1H,
TUBB3, COPS5, EIF2D, PTK2B, RACK1, TUBA1C, SNX12, CTPS1, LRRC47, SFMBT1, AP1B1, HSP90AB2P, CELF1, NRDC, FLG, ACTR1A, SLIRP, HNRNPM, CIRBP, TAF10, RPS4Y1, LDHA, ALPI, COPG2, RPL26L1,
LANCL1, PDE3A, RFC3, SCFD2, PSMD3, LRRC40, ZC2HC1A, SERPINB5, GART, SEC24C, BRD4, STK24, PELP1, SNUPN, GID8, ATL3, RFC1, HUWE1, SMARCA4, HSP90B1, RUVBL2, CAVIN1, SF3A1, NRF1, KIF5C,
KTN1, ALB, HADHB, RACGAP1, TEX10, PUS7L, ATP6V1B2, PTGS2, RO60, DDX39B, IDH2, FBXW8, THAP11, YTHDF2, XPO7, NIBAN1, UBAP2L, XPO4, WDR77, IQGAP1, PSMA5, U2AF1, ZYX, LAD1, FTSJ3,
MAPK1, DDX50, RPS28, HNRNPD, SUMO1, UQCRC2, KPNB1, MNDA, MRPS23, ACLY, RALY, WDR33, SRPRA, LRRK2, ERLIN2, STAT3, FAF2, ELF1, TF, ACIN1, TXN, GEMIN6, PLAA, ZC3HC1, FARP1,
UBA7, PHGDH, COPA, ACTN3, TNPO1, BLM, TPX2, EXOC7, RPL3, LCP1, ITGB2, ATRIP, SPI1, HSP90AA2P, KIF5A, CALML5, XPO6, DNM1, LAS1L, MRPS18C, NUCLEOLIN, RAVER1, FAR1, EIF2S1, DDX21,
TCEANC2, SUPT4H1, HSPA12A, NDUFB4, GNB3, MARCKSL1, MED12L, H1-0, RPL7A, SEPTIN2, MAD1L1, CEBPZ, PURA, CLINT1, CANX, MSI2, MED4, ITPK1, H2BC1, ARF4, ACTG2, RNF2, RB1, PRPF3, SNRNP70,
ACOT8, SRP9, CSK, PICALM, IK, POU2F1, LSM3, ARAP1, HUS1, ATP5PO, EFTUD2, POLR3H, EEF1D, ADNP, JUP, CAPG, ATP2A1, OAT, GNAT3, EXOSC1, GTF2I, CPSF3, RPS3, IDH3G, VPS33B,
CUL1, SEC61A1, NUMA1, FLAD1, HNF1A, CCNB1, ANXA11, F7, CDK1, TSPYL1, MTHFD1L, UBD, MYO9A, RPS18, MED16, EIF2S3, INTS13, PSME4, SIN3A, RAB13, RBM4, PSMA3, IGF2BP3, EMG1, TBL2,
RANBP9, ANXA7, EML3, DDX3X, COPE, CALR, HNRNPLL, HLTF, MORF4L2, SNAPC4, MTDH, SEC63, PECR, DHX9, EIF4G3, ANXA2, DIAPH1, SRSF4, UBE2M, RHOT1, DDX3Y, SYNCRIP, METTL17, ASCC3, GNA14,
NSUN5, TPP1, IRS4, UPF2, SNRNP200, CHD8, DSP, CPNE3, CCT2, AGPAT5, SEH1L, ATP5MF, BID, CCT7, ARHGEF12, BRD7, TAF15, NOP53, SPTLC1, AHCTF1, TFB2M, SRSF3, DHCR24, PSMB5, REPIN1,
HNRNPA1, NACC1, ZBTB7C, DOCK1, LARP1, PARP1, TLN1, MCM2, PSMC3, HDLBP, COA5, SUGT1, MGME1, MUS81, MAGED2, LSM4, EEF2, DECR2, BAZ1A, CFAP410, ITGB1, ORC3, CWC15, SLX4IP, DCTN1,
FOXK2, EIF2S2, CUL4B, SQOR, MAP1S, ILF3, SLC25A6, SARS1, NUDT21, EHD1, WRNIP1, NF1, CPSF1, GLUD1, SEC23A, INTS12, OSBPL3, SCAF8, DAP3, DBR1, ACSL5, POLD3, CDC73, SYMPK, SCAF11,
HNRNPR, PSPC1, RAD50, FANCD2

Gene list: MSH2
mutS homolog 2. This locus is frequently mutated in hereditary nonpolyposis colon cancer (HNPCC). When cloned, it was discovered to be a human homolog of the E. coli mismatch repair gene mutS, consistent with the characteristic alterations in microsatellite sequences (RER+ phenotype) found in HNPCC. Two transcript variants encoding different isoforms have been found for this gene. [provided by RefSeq, Apr 2012] (NCBI Entrez Gene Database, 4436)
Link: http://www.ncbi.nlm.nih.gov/gene/4436
